# Negative Regulation of Fat Cell Proliferation (GO:0070345)

Organism: Homo sapiens
Source: Enrichr library GO Biological Process 2026
Set type: genes annotated to a Gene Ontology biological process
Resource: http://www.geneontology.org/

Genes (9):
- TFDP1 (transcription factor Dp-1)
- E2F3 (E2F transcription factor 3)
- IL6ST (interleukin 6 cytokine family signal transducer)
- E2F1 (E2F transcription factor 1)
- PER2 (period circadian regulator 2)
- TREM2 (triggering receptor expressed on myeloid cells 2)
- IL6 (interleukin 6)
- OVOL2 (ovo like zinc finger 2)
- IL6R (interleukin 6 receptor)
